# Agammaglobulinemia

Organism: Homo sapiens
Source: Harmonizome dataset DISEASES Curated Gene-Disease Association Evidence Scores 2025
Set type: disease
Association: gene-disease associations by integrating evidence from manual literature curation
Measurement: association by literature curation

A B cell deficiency that is caused by a reduction in all types of gamma globulins. (Human Disease Ontology, DOID_2583)

Genes (16):
IL21, PRKCD, LRBA, TNFRSF13C, TNFRSF13B, CD19, BTK, CR2, ICOS, IKZF1, CD81, MS4A1, NFKB2, NFKB1, SAA2, SAA1
